Organism: Homo sapiens
Source: TFLink, small- and large-scale evidence (part 4 of 4)

Targets, continued:
OPA1, WBP4, JUNB, FBXO38, MAP3K9, RCC1L, PIGB, FOXC2, RNF213, C1D, PDGFC, UVSSA, HOXA6, CTTNBP2, SENP2, ACTR6, SPTLC1, GAL, MTRNR2L4, TGFB1, MED21, MED26, EFTUD2, INSYN2B, FGF5,
ITGAL, OTULINL, TYRO3, DAZAP2, LRRC45, BCAP29, EPS8L3, MED27, TBC1D22B, PFDN6, CCDC170, TTC21B, NME7, AKAP8L, SMPD1, ZNF75A, SF1, STAM, KIFAP3, TRIT1, WHR1, PRPS1, KANSL1L, ZP1, PCLO,
TMBIM4, LY6E, WDR7, USP14, RWDD2B, DNAH9, DNAAF2, ORC2, CUTC, TBC1D12, LGALSL, PIGQ, BAIAP2L1, ALKBH4, EPM2AIP1, ZNF283, CLTA, AKIRIN1, NUP210, CENPU, GCLM, PARD6G, CTBP1, SLC39A13, BMERB1,
ACBD6, ADCYAP1, AQR, BRD8, STARD4, RPS27A, GSTCD, ZFTRAF1, ASNS, WDR36, ZIC2, SUN1, LRCOL1, NUDCD2, LHX2, FANCC, ASTN1, DGKA, BPGM, ZNF333, ID4, TTBK2, FAU, U2AF1L4, GRAMD1B,
RAB27B, MEA1, TMEM63A, TBC1D16, PANK2, LRRC42, MAP2K6, SIVA1, SLC25A33, SACK1E, NFYA, RNF139, COX6A1, CCDC125, SHISA5, CASP9, ZKSCAN7, ZNF821, GRIK4, BORCS5, PAIP2B, FOXP2, GRIN2D, CREB3L1, SLC33A1,
BEAN1, CCAR1, DAGLA, KCNH8, TNS1, FUS, ZNF512, MRFAP1L1, FZR1, SRGAP3, BAIAP2L2, RETREG3, UNC93B1, PPP1R3E, NME2, MARCHF7, PJVK, DEPDC7, ASB4, RPL27A, NUP43, UBA3, BFSP1, SMIM13, BLVRB,
TRAPPC1, ARHGAP45, ZNF19, ELAC1, TAP2, OCIAD2, FBXL15, POLA2, ATG4C, SNN, FANCD2, ZFP14, RSAD1, POLR2J, GGA3, SNX27, CALR, TASP1, KLHDC9, CA2, BCORL1, ZFAND2B, SLC35F6, TMBIM1, TMBIM6,
CLDN7, GCA, GRPEL2, ALAS1, GRWD1, SMG7, APC2, CNTLN, RPL32, NFS1, ANKRD17, SDCBP, RANBP3, HACD1, ST6GALNAC3, SLC25A12, HAUS2, USP28, ZKSCAN1, DOCK1, FBXO30, CC2D2B, PHOSPHO1, TAFAZZIN, OGG1,
LCMT2, CLCNKA, MEX3D, P3H1, CCDC91, N4BP2, ARID1B, LONRF3, NOTCH1, TRAPPC13, CMIP, DYRK4, ZFAND4, CUL3, ITPRID2, ARFGEF1, LPGAT1, NFKBIB, PARP11, AGK, IGLV1-47, RMI2, DNAAF5, RGL3, SPSB3,
ZBTB49, NADSYN1, VAV2, ANAPC15, RACGAP1, CUEDC2, PNMA2, IER3IP1, NEK9, S100A6, SFRP5, SRSF9, GLMN, ALKBH5, UQCRQ, GTF2H4, SPATA6L, RMP64, DIAPH1, NAMPT, RAD51AP2, NHLRC2, CDH24, ERGIC1, TCF7,
LCAT, ATN1, BIRC3, ATXN2, CADM4, CHMP1A, SIK2, STK36, RAD23A, UQCRB, TXNRD2, VPS26A, CDC45, MAP6, PRIM1, ERCC4, FIZ1, CAPN7, MINK1, TMEM116, MICAL1, B4GALNT4, FBXL20, ALAD, DNAH12,
GPR151, CABYR, YBX2, NNT, CAPN10, DYNC1H1, WBP11, KLHL22, UBE2D2, ECM1, ATP6V1G2-DDX39B, RRP1, LBH, SETD9, CLCN5, PROKR1, ENDOU, CARS2, DEMA1, MRPS17, SMARCA4, FOXJ1, GSKIP, SOCS6, SBNO2,
ZNF428, FAM76A, AFG1L, SLC35E1, KIF11, SRSF8, CKLF, GARS1, JMJD1C, BRIX1, VAMP3, SAMD3, SRSF12, ZNF320, NMRAL1, FAM78B, ZBTB18, ARMC3, HTR1B, PCSK6, UBAP2, ZNF529, DHX29, MLLT1, SPATA6,
HMCES, VAT1, COA1, UBE2E2, UBXN2A, TRIM25, TTYH3, EFNA1, NSMCE4A, SMYD3, ZYG11B, TULP3, PHTF1, GTF3C2, TNFSF12, RTKN2, TAF13, TLL1, TP53BP1, DNAJC28, ANKRD18A, COX8A, PHOSPHO2, ARHGAP42, KIT,
ATP5MF, DDX59, MNT, ZNF28, DIXDC1, PJA1, DYRK1A, AKAP17A, CBFB, GALE, CIMIP6, CYP2R1, GPR19, CRIPAK, SNTA1, LRRN2, PDE6D, HUS1, IDH3G, MAP3K13, APMAP, MMAB, PARVB, MORN2, THSD8,
TIMM29, INIP, STX5, EEF1B2, CLU, RNF168, RIC1, ATM, TNFRSF19, NPDC1, MTURN, IFI16, ENSA, C10orf143, NYAP2, MTAP, THSD7A, ASF1B, WIPI1, GTF2E2, ZFYVE26, C12orf57, CEP131, CACNG4, TPM1,
KCNG4, PRELID2, TTC9B, ERICH6B, GPS2, MTUS2, SPECC1, MIF4GD, NREP, ANKRD39, LAMP2, VMA22, MAML2, LENG8, DUSP11, CDK19, ACSL6, ATF7IP, TRAF3IP2, TFB2M, RPN1, CLDN11, C9, DNALI1, STK10,
EAPP, UBL3, HSPA13, ECHDC3, KCNH2, LCTL, SPIN4, THTPA, KCNJ12, TSNAX, SGK2, PYGM, IPO9, USP54, PPP5D1P, IBA57, PHC2, NPHS1, ZNF263, LYRM7, SLFN5, VPS26B, CABLES2, NRSN1, NDUFS8,
CYREN, EN1, CYTH1, MARCHF5, SLC66A1LP, PRPF39, PRPF38B, SWAP70, HSD17B11, BEST1, IFFO2, SOS1, CHPF, RPRM, CRACR2B, NIBAN3, DCAF4, CNDP2, CHD1, ERP44, HFE, PLPP6, THOC3, NOP2, SPAG6,
SLC25A36, RALA, HSD17B6, TNPO2, SCNM1, EIF4G3, VARS1, MSANTD4, ZNF222, VCP, KAT2B, EIF4E, TRIM15, NR1H3, PARL, MXD1, TGFB2, TMEM97, KLHDC8B, N4BP2L2, UFSP1, UNC5CL, HDHD2, ZFP36L1, TIMM10,
ANK2, RAB33B, MTRES1, RAB28, WDR4, HDDC3, NMUR1, TOE1, C8orf34, PFDN4, IFI27L1, ZNF519, CDKN1A, PER1, ZMPSTE24, TRMU, UCKL1, IL21R, CELSR1, GATAD2A, BRK1, NRXN1, DNAH7, NOL8, PTP4A1,
FOXK1, HOXC9, MTERF4, CTDSPL, DTD1, TEKTIP1, SLC5A6, MRPL55, MAP3K11, SLC36A1, BIK, RMND1, DAAM1, NEURL4, UFSP2, PIGM, ZNF586, FAM193A, KIFBP, TMEM62, RAP1B, MC4R, TAF10, SLC37A2, TAOK1,
NACAD, FOXRED2, POLR3B, MAPK14, RIMOC1, RIPOR1, SPTSSB, PRXL2B, RNF38, SOX13, CAPNS1, SLC25A29, ORC6, ADGRE3, SP2, ZNF382, GPAT4, BZW2, CHRNB2, MRS2, PCTP, ZNF394, G6PC3, SHBG, PREPL,
AGPAT1, MTTP, MOAP1, TIPARP, ZNF799, NALF2, TRIP10, DUS2, FAM3A, ZKSCAN5, DKK2, TMED4, PKN1, ZDHHC13, FMNL1, KCNK4, VGLL3, RPL9, DENND1C, PRR36, SLC9A2, PNMA8A, CDKN2B, RADIL, RASSF1,
SUOX, NACC1, AUTS2, ABCE1, C1orf174, TLR5, PARD6B, ATPAF1, MYO1B, RSL1D1, SAXO4, EP400P1, RHAG, BAG2, ST7, ART5, LYN, XPO1, MRPL12, RNF144B, MMP23B, KPNA5, DUSP26, GSX1, PSRC1,
SC5D, TTLL13, CYB5R4, MYCBP2, SLU7, MYBL2, IMPACT, FRYL, EMP3, CEP41, SEC24C, VASN, RAB18, PLP2, SF3B1, PPP3R1, SLC51B, IFTAP, NAPG, ZSWIM4, WDR81, FAABTP, GFRA2, NHERF1, PPIL3,
TRMT10C, SAMD11, PTGER2, LMTK1, MRPL39, RAB27A, IGF2BP2, DUSP1, MAX, FBXL5, HSPBAP1, PIAS4, ZSWIM9, PNPO, HAX1, ADAMTS4, SLC45A1, SYNJ1, MPDZ, QARS1, GIGYF2, PSMC4, SNIP1, RSPO2, PDE11A,
MBNL2, UCHL3, ELMOD3, PEAR1, KCTD14, PPP1R36, SCLY, MXRA8, RGS17, RHOF, CRYZL1, POMK, B3GALT4, MPRIP, TMEM271, MARK2, TNIK, PPIC, JMJD4, MYNN, HYCC2, RBPMS, STRAP, ZNF561, SP8,
ZNF226, ST6GAL1, PCCA, TBKBP1, MAPK4, MAP3K14, TMEM179B, AUNIP, SLC7A8, RIF1, RBBP7, MLKL, MRPS6, HOMER3, EFR3B, SLC27A6, VPS26C, DEF8, ARID2, KCNC3, ENTPD2, VPS45, MCM6, ETV4, SPC25,
NDUFB2, TIMM22, MPP3, ARF4, PRAF2, ERCC6, VPS37C, GPR27, BEND4, ALDH16A1, POM121, ARHGAP21, HAGH, ACTR10, TMTC4, TMEM126A, MTMR9, TERF2IP, UPF1, KRTCAP2, RAB3GAP2, NHP2, ZNF732, MAP3K5, TAF4B,
INSR, SMCHD1, INKA2, SLC2A6, HSD11B2, LRRC57, ABCA3, TTC9, QKI, C19orf38, SS18L1, PUS10, FAM221A, FAM43A, VWA3B, CSKMT, RREB1, SNX5, KDELR1, RBM28, GLB1L3, PRR35, UPK2, QTMAN, VAX2,
WDR17, MOB1A, B3GNT2, CAPN2, DLGAP1, ARL6IP6, ARF3, CCT6B, TNIP2, MYC, GLIPR1L1, PPFIA3, CDK13, BRMS1L, ANKIB1, KRTAP10-5, KAT8, TRIM27, PAK4, E4F1, SOST, HINFP, PIP4P2, TMEM98, PRSS27,
LPIN2, TUBG1, MDFIC, LOC102724159, KIF22, CRNKL1, USP48, FAM218A, PMVK, DCAF17, VWDE, WFIKKN1, IRF2BP1, TBX6, B3GNT9, SLC24A3, PTK7, SIK3, WDR19, SYCE3, ATPAF2, BOLA1, COA7, EEF1G, EID1,
ZNF862, BRME1, PKN2, ADGB, SIAH3, ZNF574, ASB16, EMC4, FAM117B, WRNIP1, PARPBP, ACD, SYNGR1, PDCD7, SNX30, NECTIN1, ENOPH1, ZNF160, STXBP5, PPFIA4, XXYLT1, OSGEPL1, CCDC177, ZGRF1, PALS1,
ADSS2, LRAT, SWI5, ADNP2, SAR1A, MGST3, CHCHD4, FAM184B, SNED1, RAB5C, OGFRL1, PTPN9, FRA10AC1, ZCCHC24, COL4A6, CARS1, TRIM71, PPP2R3B, WASF3, B3GALT2, ZNF765, CLEC17A, NUBP1, DEPDC1, PLEKHG4B,
SLC39A3, INSYN2A, TCN2, TRNT1, THAP4, DHX33, ADAMTSL5, LZTS1, DVL1, IRGQ, CERK, SYP, SLC41A2, TMEM259, PPM1K, PORCN, CCNB1, ZNF620, PHF5A, STXBP5L, ITGA6, RADX, POPDC1, HAGHL, TMEM185A,
NRM, SELENOO, PAFAH2, INTS6, GDF9, ZNF10, NANP, PIDD1, CHRNA5, WDR87, CEP83, DHRS4, SPACA5, PRMT1, ATG101, SYAP1, MTHFD2L, NOP53, RABL2B, RPS7, ASH1L, CDC40, SMIM18, MRPL38, SLC30A6,
SRSF1, ANKRD36B, BRAF, TRIM68, PRKCA, GNL2, BATF, P2RX7, FAM76B, MARCKS, NENF, DHODH, GEN1, ENO1, INTS15, PAICS, CFAP54, SAR1B, YPEL1, CHRM1, LRP8, JRKL, ZBTB43, GLTPD2, SLC27A2,
TRPC1, AP5M1, ARL4D, RBBP8, ESRP1, ZNF622, NPM3, MIS12, ZNF302, PDIA3, CSK, LGALS8, CDC23, EPB41L4B, CFAP141, MKLN1, TSPAN14, NRIP3, TSPAN10, ENDOV, KLF11, EXOSC5, MED14, ATP6V1G1, SH3GL2,
CCDC7, USP1, HEMGN, AKAP11, SCYL2, SDHAF4, HK1, IGHMBP2, RPN2, ARL2, FRMPD4, OAS1, TUNAR, TRMT11, THYN1, NUDT7, HOMER1, XRCC5, NBEAL1, TMEM106A, MSI2, RHOU, TMEM254, CDK12, IKBKB,
GLDC, WBP1L, CERS6, KARS1, EPM2A, TBCK, HADHB, KLHDC1, GALK2, BBS1, OXTR, UBL7, PNISR, SEPTIN8, ATF6, TIMP3, ANKRD45, RNF31, EPHA3, SIX3, IGBP1, DOP1B, COQ9, FSAF1, GIT1,
LNP1, SATL1, BAP1, PEX39, SMS, CLEC2L, ZFAT, TMPO, PLIN5, CTNNBIP1, GP1BB, CFAP221, KCTD9, ARFIP1, RAD51, FUBP3, PDLIM3, DDX23, CAPN1, HDAC7, NUAK1, CUX1, MTG1, CUTA, SLC16A13,
RETSAT, ARSJ, TCTN2, PRR12, ZNF578, ZNF7, KCMF1, EIF3G, CALHM6, PITPNB, DDX24, GTF2E1, PAQR8, C15orf61, PPM1F, USP38, ICE2, LUC7L3, MYEOV, ATP5MC1, KIAA0232, PIGP, KLHL17, TBC1D17, MAZ,
SEM1, CFAP20DC, UBXN6, RRAGA, CHAF1B, JSRP1, LIN52, MRPS2, HLA-C, COX6B1, TSNAXIP1, CFAP418, NAP1L4, PARS2, PTGFRN, NAB2, AK5, VAMP4, CEP76, NRBP2, ATP2A2, ZFYVE21, POLR2A, HTD2, TMEM150A,
NEK5, TRAPPC8, HSPA1L, USF2, AGA, ZNF511, YWHAZ, JMY, C2CD2, HDIP1, GABARAPL1, ZNF12, RAB11FIP4, CEP20, ADPRM, POLE2, ZNF507, RPS25, CSRP2, WDR13, SLC25A24, ARHGEF10L, COX4I1, DYNLRB1, FAM174A,
RIN3, ADIPOR1, PMM2, ZW10, PCLAF, RAB36, EDC4, ABCB8, CEBPA, TXNDC5, EHD4, MED13, RUFY2, HMX1, SWT1, CRYZ, PCDHB4, SLC12A1, PIGU, SAP30BP, MAP9, ERVK3-1, PTGES3, REPIN1, LHPP,
OSR1, PDRG1, RRS1, WDR26, SKIC3, TSPAN2, LSM11, HMGN5, ANXA5, STRBP, RNASEH2A, SMIM1, DXO, ZNF613, NAPA, VSIR, KLHL3, GNPDA1, BUD23, IGLV4-69, C1orf52, ZNF480, MAP4K5, ZNF468, PIGN,
NAA35, SUPV3L1, COL5A2, MICALL2, APOC3, NOP56, WDR44, CCDC157, ZNF557, ZNF334, LRRC8C, IRS4, AGO1, PRORP, GRM8, STEAP1B, KIAA0825, TEX22, RNF207, DYNC1LI1, ZKSCAN3, METTL17, TUBB6, TUBG2, SGO2,
TOR1B, AP3M2, SLC9A5, SCO2, DDX11, ZNF207, HSD17B10, MGAT3, SUGCT, ACAT1, ANKRD42, PLEKHG1, DRC1, CLGN, SFMBT1, AP3B1, BICDL1, ARMC10, STX2, ZDHHC18, DDX49, PARP12, PPP2CB, SCARB2, GON7,
ZNF843, ANKRD55, HGSNAT, MRPS33, ENTPD7, LAMB1, BTBD6, PPOX, TRMT10A, TALDO1, BTG4, EIF3E, RNF25, LIMA1, HJV, USP33, DDX41, ATP5MC2, RPS13, FZD8, HAUS7, ZBTB45, FARSA, MST1, CCDC71,
PLAAT3, NPR1, ZNF536, POTEF, ING3, ASRGL1, SSRP1, KBTBD3, P4HA1, TMEM102, NKAPD1, UBN2, REL, TRIB3, PIH1D2, CHMP4B, CKAP2L, ELAVL2, VPS53, ATP10D, ZC3HAV1, GALNS, PRIM2, EXOSC3, THAP8,
ZC3H3, MBNL3, SPIN1, COL18A1, BICRA, FBXO6, SCNN1A, FNDC8, ZNF155, LIAT1, SCYL3, TMEM26, CEP70, PIANP, DNAJB4, BATF3, ELMOD2, ZSWIM3, IDH3B, NUP153, MED11, LATS2, GLCCI1, SCLT1, ZNF556,
RPS9, EFEMP2, UBL5, SLC6A9, PDIA5, XKR6, UBR2, RAE1, VAV3, ZIK1, OXNAD1, ALG2, ZNF236, LRCH1, RIBC2, SIAH2, TBCEL, SUPT4H1, PABPC1L, ZNF251, MBLAC2, QRSL1, PELI1, COL23A1, IRAK2,
CHRNE, PPP1R2, VEZF1, IRF2, PCBD1, QTGAL, VTN, NDUFB1, B3GALNT2, AIRIM, ADTRP, GLA, PPM1B, PRR3, NDUFA6, MTCP1, CLEC11A, PROS1, AKT1S1, CCT4, HSF4, NPTX2, TMEM175, CRCP, CLDN22,
NDUFAF5, LRRC63, CYB5D1, ATAD3A, APOL6, QSOX1, PALM, SAXO6, TASOR2, KDM6A, FKBPL, AKAP3, SYN2, B3GNT3, BMPR1B, MAIP1, SELENOH, P3H3, CFAP68, DKKL1, FAM110B, NDUFAF3, CAMTA2, TLE2, RFK,
COL12A1, SEC23A, ATP5F1A, SF3B2, PRTG, ZNF564, NKAIN3, TMEM127, AJAP1, OSCP1, RBM18, TMEM229B, ZNF530, DDX42, TM4SF5, NKX3-1, RP2, ANKRD9, TTC33, ZNF581, GDNF, BCAS2, FCGRT, CUX2, ACVR2B,
RORA, STX7, TNFRSF1B, ING1, ANKRD44, LSM3, RHOV, SOX2, HES5, MEIG1, SLC16A7, ZNF749, ACACA, THAP1, CC2D1A, NDUFC2-KCTD14, RSRC2, NUBPL, PGBD2, TSPAN33, RAB3D, MCAT, VSIG8, CD99L2, TRAK1,
THAP2, TRANK1, UVRAG, SOX1, STRADA, UBL4A, IST1, PSMD11, MYO1G, BAG1, GTSF1, CACNA1H, MAST4, MRPL49, TMEM9, SAMD12, TSPYL5, COL5A1, HCST, SPATA2L, MRPL15, FLOT1, NEU3, GIT2, MSH6,
CCT5, DENND5A, COL6A1, CEP250, LRP2BP, IL7, PNRC1, FSD1, TFB1M, ARIH2, SYDE2, SLC9A8, GSTP1, WIPI2, BRSK2, C6orf136, CCDC110, PPP1R11, RNASEH2B, ABHD14A, VSIG10, CLIC4, GABRG2, MYL9, PLIN3,
ZNF490, R3HCC1L, SMIM32, DNAJC16, ACBD4, GLMP, EPN1, CCDC136, ZNF100, FAM177A1, UXS1, MUC6, GNA13, XPOT, TPRKB, RNF157, TSPAN13, ZBTB33, BMAL2, DYNLT4, BRPF1, PALM3, RGS2, ALG9, LRRC3,
TMEM70, BCS1L, ZNF737, FLRT3, SFI1, MAP1LC3B, GABBR2, COL7A1, RPS2, GPR37, SLAIN1, PYCR1, CLCF1, UBR4, CTCF, ANGPTL1, TSC22D3, RAB4A, SLC26A1, KLF16, TBK1, HSPA2, MLYCD, POC1A, ATG2A,
ATMIN, SLC25A51, CHRNB4, MTUS1, ARAF, MICOS13, TRPC3, MTF1, STK38, CBX7, PAN2, CELF5, STX8, MAP2K4, TLN1, TSHZ1, HYAL2, PTPN22, ZNRF1, PREB, TRMT1L, TRAF7, PLEC, PLPBP, IL4I1,
CTTN, ZSCAN10, ANKLE2, ADAM29, FZD1, METTL21A, FLOT2, ZNF665, VPS13C, HMGB3, EEF2K, RCN2, TBC1D14, ELMOD1, ICE1, PDXP, GPRC5B, MRFAP1, THAP11, MED18, WDR46, BDKRB2, CNNM3, PRMT6, GPR63,
COG8, CENPX, PDIK1L, ZC2HC1A, MOCS2, GTF2H3, MSH5, ADAM17, USP9X, FNDC4, TMEM218, PPM1E, G3BP2, RAB20, GPRIN3, RPRD1B, H2BC4, PRPF40B, PGAM5, FYN, MED10, LMNB1, BBLN, EXOC2, STX10,
NFRKB, MAN2A1, MICOS10, NFKBIZ, TRAF6, PSMA5, CDCA2, CTIF, FBXO22, EIF3K, RNF7, PCED1B, MAEA, RPUSD2, PEDS1, COXFA4L2, IL12RB1, ACAA1, SLC27A4, OPHN1, TRIP11, CHRND, CFAP206, DNASE1, MSTO1,
FSCN2, SMCR8, ZNF426, VSTM2L, CENPO, TRAP1, RASAL2, TRIM8, COQ2, ZNF718, GLT8D1, MACC1, XPO5, ADCK5, TIMM17B, HRH2, FASTKD4, ARL4C, IFT43, GMFB, SPATA17, SLC10A3, SCAPER, PGA3, PRDM10,
PEX10, STAT3, GALNT15, H2BC9, HSPA6, HTR2A, LTN1, PELI2, CCDC88A, CLDN25, DRC7, GLTP, ZNF32, EHD1, DPY30, LOC645967, E2F1, XYLT1, TOR1AIP1, RAB6C, DCTN3, C12orf42, CPAP, PYGO2, ATP9A,
CRLF3, GPR61, NR3C2, MLX, FDFT1, PPM1D, NFE2L1, BCL2L11, USF1, ZNF607, SLC67A1, UTP11, UNG, KLHL18, CPNE3, ZNF544, KCNK12, BEX1, SCRT2, CCZ1B, SEC61A1, CHMP1B, MARVELD1, SLC7A7, LGR4,
C18orf32, CENPN, ZC3H6, PRSS53, MYLIP, ALG5, DHX37, DCTN5, KRABD5, PPP1R13L, ATF7-NPFF, SMLR1, IRX5, ALDH2, CEP164, PHRF1, FAS, ESPN, RPP38, ABHD17B, BAZ1B, CCDC137, METTL22, SLITRK5, MRPS31,
CEBPZOS, C1orf54, DDX3Y, RPA1, CD44, ST6GALNAC4, SDC1, PHF14, UQCC1, TRMT1, CDK11B, ARSA, HNRNPD, CNTNAP2, ARHGAP28, CA5B, STIM2, SLC60A2, RNF141, MRPS5, HPF1, MSMO1, EYA4, IQCK, UCN2,
LUC7L, SF3B4, TTC7A, ANP32E, DRC3, NSFL1C, DNAJC8, KYNU, FHIP1A, FAM20C, BBOF1, HOXA2, GRM2, TTC31, NUDT9, WDFY1, NOL7, TEFM, NHSL1, CYB5D2, CHCHD2, SAMTOR, FKBP1A, MZT1, SAPCD2,
HPS6, MUL1, CTF1, ATRAID, CAPRIN2, SHANK1, DMXL1, BAP18, PELP1, BBS4, ELOA, PRUNE2, JUN, SLC7A5, CCZ1, TMCO4, NPAT, ZNF644, ISOC1, PLPPR5, OTUD7A, HGH1, UBAC2, FABP5, ZC3H12A,
CACNG7, SELENOK, RIMS3, BUB1B, SYNCRIP, BORA, OBI1, ERBB2, ANKRD34A, ZMYND19, OSBPL7, EIF4EBP1, FBRS, TSLIG3C, RNF20, NKAIN1, HLF, BAG6, ITGA7, DENND3, CCDC15, RIDA, EFCAB6, MRPL27, SRR,
ILDR2, VWC2L, ORAI1, DNAL4, CNPY2, ZCCHC14, ISG20, TP53BP2, USP20, DNAJA4, SLITRK4, TMEM117, RNASEH2C, ZNF680, SLC38A5, TRAPPC12, ZFAND5, AXIN2, RRP15, CHST14, CHODL, PNCK, DCTD, DNM3, CTBP2,
TMEM214, LRRK1, MAPK1IP1L, ST13, SLC2A12, SCG2, ZNF329, RLF, NDUFA8, TMEM143, PCSK1N, ZNF24, SYTL2, GSTO2, MDGA2, GOT2, HROB, CHURC1, KIAA1191, DIMT1, PHYHIP, MADD, NSMAF, ZNF708, RCCD1,
GLRX5, CKS2, KHDRBS3, SNAP25, SIGMAR1, VEGFA, PTPRD, EFR3A, NIPAL3, INTS9, FMN1, DNAJC11, FAAH, AGBL4, EMP1, LEO1, LYRM4, LBX2, HES4, ZNF395, TENT2, IRF3, BCL7C, PTER, RASGRF2,
XPO7, RBM22, TAF6, SOX7, PRRT3, SSX2IP, TGFB3, ATG9A, PLEKHF2, HOXD12, SLC2A1, SGSH, MTFR1L, SEH1L, LDLRAD4, TBCD, SPRY3, HPS4, CPD, TOR4A, SULT4A1, ANK3, NSG2, ADGRG1, DUSP7,
TFAP2E, ESS2, ETV5, EIF4E2, ERMARD, MORC3, TXNDC9, PTOV1, MTERF1, OSTM1, ULBP3, QRICH1, LYPLA2, KRR1, PSEN2, CARMIL1, CLTB, HMBS, OAZ1, NANS, BCL2L2, ANAPC5, NFKB2, DHPS, ME2,
CENATAC, EEPD1, MRPL4, DLL3, VMO1, ERCC3, PNP, LRRC20, ALDH1B1, ATG7, DDX19A, ZNF57, SHROOM2, CPN2, RPUSD1, ZC3H14, GPR137B, SPCS1, POLG2, HEBP1, MPHOSPH6, GTF2F2, PSAT1, SMG6, ZSWIM7,
CEP85L, PRKRIP1, EPS8L1, MPHOSPH10, UBE2O, ENDOG, LIMK2, CIAPIN1, SMIM39, CPSF2, VPS11, SPART, CCM2, RAMP1, ARFGEF2, ZCCHC12, TMEM243, GGT5, TMEM237, DOHH, FAM20A, TBC1D30, NME9, INSIG2, GOT1,
VPS39, SUMO2, COL27A1, PAK3, CENPB, ADGRV1, BCL2, CEP152, HS3ST3A1, MMP15, DNM1, TAF8, MAGED1, FHIP1B, NDUFB4, ZBED8, PIGL, TEKTL1, DUSP8, VPS29, RNASE4, KIFC1, ACOT8, POP1, PPFIBP2,
HPSE2, CDKL5, UGGT2, SLX4, CDC42BPB, LRRC9, TOGARAM1, DST, FBXL6, DGKH, SIPA1L1, GNB1, PDCD2, UNC5D, RTN4RL1, ZFYVE19, UBTF, STT3B, GOLT1B, SLC66A1, GYG1, TMEM92, AMT, AMACR, TM7SF2,
CYP27C1, TSPAN3, DDX31, LHFPL3, ZNF17, PTTG1, TET1, TWIST1, APP, PEMT, HCN4, WFDC3, FAH, NETO1, ASGR1, MRPL30, GALNT11, ACCS, MOGS, PSMB5, DNAJC17, MIX23, MLEC, KCTD18, CDH22,
SWSAP1, POLH, GABRA6, APPBP2, PSD2, GMPPB, SELENOW, RIN1, ARRDC1, PLEKHA2, TBCCD1, SGTB, METTL2B, NHLRC3, SLC48A1, PREX1, NLGN1, PCOLCE2, LOC441493, FKBP1B, KANSL1, RBM26, FBXO45, SCARF2, ARHGEF18,
PCYOX1, ARSK, CCSER2, HIVEP3, TMEM222, TMEM63C, MRPL17, SDC4, LRIG1, ASB13, OPCML, TEKT3, CRYL1, EPHX3, DARS1, AMN1, IP6K1, EIF6, GCKR, CNGB1, STK33, LMOD1, PIERCE2, TAF1B, C14orf93,
CFAP119, YTHDF3, FAM168A, GOLPH3, CMTM4, NECAB2, ARFGEF3, ATP6AP1, NRN1L, CORO6, ZNF814, IFT80, TMEM41A, SERPINF2, RPL39, MINDY3, AMIGO2, HMOX1, APIP, ACTR1A, PRTFDC1, VCF1, IGFBP3, AP1AR, DEFB1,
RNF10, ESPL1, TMEM50B, ENHO, RTL10, NCS1, PTPRU, C1orf226, PRIMA1, KRT34, FIP1L1, CALB2, LPXN, FRRS1, GHITM, KIF3C, MGAT4B, WWP2, HHIP, DDX1, EHMT1, ABHD6, RPRML, AGT, STUM,
RPL35A, PRDM1, TCTN1, PGBD4, FARP2, MRPL10, ZNF33A, TUT7, C16orf46, RAB40C, SPTSSA, WDR54, SLC25A13, EIF2B3, STMN3, RNASEL, MPHOSPH8, HR, HOXC10, HTATSF1, SKIC8, GPHN, MEF2C, ENGASE, KCTD17,
TIAL1, ABLIM3, TCP11L2, ZNF768, PIK3CD, ZNF691, SCN2B, NR1I3, PTGIS, SCML2, ADGRE2, ALDH1L2, TMEM11, SLC38A7, G6PD, ALDOA, OSBP2, TAMM41, PDE9A, CRTC1, CHD8, C17orf113, ZNF793, ZNF337, HIGD2A,
EIF3A, RBM4B, GNG12, PLXDC2, KCNK1, FAM78A, ARFIP2, SMG8, BTBD8, BCCIP, ZFC3H1, ADI1, SYSRN, MFN1, ALS2, C19orf12, APLF, LRRIQ3, TLE3, RPS15, NINJ1, GMPS, PDGFRB, RWDD3, SPCS3,
ABCC1, UCK2, FBXW8, GPR108, BAG3, SLC33A2, STIP1, CES3, LARP4B, DRGX, MYT1L, CENPC, EMG1, USP19, CTNNBL1, ALKBH1, SLC45A4, VPS37A, MPZL3, VTA1, ARAP2, ANAPC1, TCTN3, CKLF-CMTM1, KATNAL1,
WFDC1, ZBTB7A, KIAA1549L, EPC1, NUDT19, BORCS7, LNPK, GATAD2B, TMEM109, KYAT1, OSGIN1, PDZD11, LHX6, GSTM4, ETFRF1, ATP9B, ARHGEF11, SLC25A45, DNAJB2, ATP6V1C2, HNRNPUL2-BSCL2, DMAP1, ANKRD10, SAXO1, MAP1S,
NPEPL1, RNF167, C6orf58, ABHD8, SULF2, KCNF1, RPRD2, ABTB2, CLYBL, DLEU1, NDEL1, AASS, METTL14, TRAM1, YKT6, RPL10, MRPL32, THOC2, PARP9, CNST, MTFR2, CPQ, CFAP77, AIDA, COL26A1,
ARB2A, MRAP2, DCTN2, PIP4K2A, IL12A, BTBD9, CSTPP1, ELK3, ATP5F1C, GATC, RBM11, MAPRE3, PCDHB1, SLC22A17, IDS, CCNQ, PARP2, RRAD, CPLX1, NCAPG, CCN2, ITPR1, MED15, IFT46, NDUFA1,
UBE2B, SLC6A6, PYROXD2, DNAI7, LEMD1, TYW1, ANKRD29, USP45, CHDH, NANOS1, GPC6, PRRC2A, GMPR, PSMA1, PRDM16, SLC35G1, CAPZA1, ARMC2, SIRT4, DDIT3, MCUR1, FBH1, ARID4A, TTYH1, LYAR,
FDX1, CLSPN, BMP2K, OLA1, SAP130, ZNF567, NSD3, PSMA6, SLC25A6, LONRF1, ZBED8L, STRN3, WSB1, ASPH, RNF149, ZMYND10, THOC5, LGALS3BP, TAPT1, LGI3, FIG4, MCPH1, TMEM74, PSME3IP1, PDS5A,
CBX5, ZNF445, EXO1, MRPS27, SCML4, GRIN2B, ABI1, ROM1, RFNG, CUEDC1, MRPL22, NOS1AP, BLTP1, ZBTB4, RASSF7, TBC1D22A, SERPIND1, BRI3BP, CYP1B1, PPIE, GDI2, GPR148, USP2, TTLL5, PPP1R15B,
FEM1B, RTCB, MELK, NDUFAB1, JOSD2, LGALS3, OAT, RILP, CDC42, CCBE1, GABRG1, TIMELESS, STMP1, TGFBR2, RCL1, ESF1, SCRT1, PITPNM2, NDUFV1, GLYR1, ACOT13, TMIE, CCDC86, SF3A1, SEC14L4,
ARVCF, NAF1, TMEM43, NLRP14, FAM50A, TXLNG, LSM8, FASTKD1, UNC13A, USP46, CD209, RPS19BP1, EPHX2, JAG2, CPPED1, NLGN4Y, NUMA1, CAMTA1, GGCT, SQLE, NABP1, NSUN3, SUMF2, FA2H, ASIC4,
SERTAD2, RUSC1, ACVR1, ZCCHC8, ZCCHC3, ABHD14A-ACY1, SNAP47, ZNF653, FAM47E, PHLPP1, PPIL4, KCND2, C6orf52, GPR153, ZNRF2, RPP21, GGT7, TMX1, PURA, ZNF630, FAM193B, BRD9, MORF4L2, SCP2, ACAD10,
RAB4B, SMG9, DLK2, EIF4EBP2, RRP9, C21orf58, PNKP, SYT2, MAN1A1, COTL1, OSGEP, MUC2, PRSS3, NOP9, EMD, RARA, ATG13, OTX2, MTMR12, SLC19A1, LRP1, URI1, TCTA, PHIP, ITGAV,
RBMXL1, TMCC1, GPER1, TMEM231, CCDC167, TJP2, GALNT4, CAGE1, AGL, ZNF879, B3GAT3, MAP2K5, TXNL4A, SSBP2, TGIF2-RAB5IF, WTIP, IL1R1, ABLIM1, LZIC, RAB29, TSLIG1, STX1A, CEP72, EPS8, GRB14,
PRPSAP1, SCUBE3, SORCS1, UFL1, PGAP2, DDX20, GALNT3, FAM171A1, BLTP3A, SOX9, GRM3, DHFR2, PANK1, AIP, SPIDR, AFG3L2, COQ8A, DEPTOR, CENPS-CORT, MAMSTR, ZSCAN5A, SUMO1, RNF215, DENND5B, CCDC191,
NOA1, FOLR3, EMC3, CLSTN2, PWWP2A, USP53, KLHL24, RABGEF1, PROSER3, MTMR14, UPF3A, NUDT15, TMEM42, ACOX1, HSPBP1, ERI1, RING1, SNRNP40, ODAD2, ZGPAT, GSE1, SEPTIN12, SMAD3, LRFN4, COX7C,
PSMG2, FGF22, HEATR3, JAG1, CNBP, MAD2L1BP, C11orf65, JAM3, SRRM2, DAB1, ANTXR2, MYD88, NUDT13, SLC31A1, HMGXB4, STC2, TSLIG3A, CDC25B, PCDHGC4, DAGLB, FAM91A1, KIAA0513, RBIS, LRRC7, GRHPR,
CHGA, CLTCL1, TMEM138, OTULIN, BTN3A3, ARNT2, TMEM230, PPP4R3B, TEN1, CARNMT1, FUCA2, HOXC13, MIP, SLC12A7, DHX8, WDR27, FUNDC2, FGD6, RTEL1-TNFRSF6B, MELTF, TSPAN18, SHB, DHRS3, TNFRSF12A, FANCM,
DELE1, CNTRL, RNF212B, ANKRD46, SNX29, ECD, KIF21B, RPS29, FARP1, PUS3, PRDX3, ZNF414, MAGI2, RAN, RAPGEF2, MRPS11, SYF2, FKBP3, PDIA6, TADA3, EPHX4, NCEH1, KLHL8, HAUS4, PCBP3,
RUMY1, RAVER2, ZNF177, ERCC6L2, TMEM8B, COL4A3, PIGV, ACSL3, GNB4, SPEN, PNPLA3, ABRAXAS1, CTC1, DPAGT1, RBBP6, MEF2D, DPM3, ELMO2, MTM1, WBP2, ACSL4, KIF17, PLPP1, SAMD10, ASB6,
FIMP1, NPAS2, MAPT, USP5, MRPL53, CCDC13, ZFP90, CD72, BRICD5, WDR11, ZNF696, TCF4, F8, ARFGAP1, MATCAP1, EBF1, GFI1B, INO80C, ZFYVE28, KIF3B, STAG1, LRGUK, NACA, JARID2, PRKAR2A,
XKRX, AP2A2, VPS37B, EIF4G1, PLCXD1, NRG1, PLTP, MAPK7, NDUFA3, SDHD, TTC5, ZFTA, IL23A, ATP6V1F, ZSCAN12, DENND2B, ASAH1, COPE, ANKRD23, UBA1, GTF2H2C, CLMB, CAPN5, ADCK2, GNPDA2,
TUT1, RAB24, OLIG1, VIM, XPO6, FBXO3, ASCL1, MAPK11, PFN2, AGGF1, CD247, CLCN6, PTAR1, RPL8, SLC12A6, TRIM24, CACNB2, SCUBE1, UPF3B, ATL1, DYNC2I1, FZD2, RABEPK, MIMS2, KRTAP5-5,
ABL2, PRSS12, KDM8, DSG2, TAF3, CALU, EEF1E1, DAPK3, TRAFD1, FETUB, FCHSD1, USP4, ERRFI1, NOSIP, ARPC3, LRIF1, TUBA1B, TPR, ABCC4, PRADC1, ARFRP1, DALRD3, CLK3, WNK4, CDK2AP2,
HMOX2, IZUMO1, PTPRJ, ILK, PLXNB2, DLGAP5, TMTC3, BEX2, PHKA1, GOLT1A, TP73, PWP1, VMA21, ZNF668, RBM7, LRRC27, KSR1, RCC1, UBE2G1, COL4A5, MTSS2, ADAM15, PEX26, GADD45A, LRRC47,
PTX3, ZDHHC3, GOLGA7B, LRRC23, KRABD2, MAFA, TSHZ2, HTR2C, NCBP2AS2, SLC16A11, GPATCH2, POGZ, EFCAB14, AANAT, WIPF1, HADHA, SBF1, PKM, THRAP3, KMT5B, DNAJB6, DNAJC5, PKD1L2, ZBTB16, COMMD3,
ZNF699, UPP1, ANAPC10, TCEAL1, ADCY6, GOSR2, TMEM178B, CCDC81, BNC2, SARNP, PAN3, ACKR2, FZD9, ZNF205, HEATR1, EPHA6, KDM1A, LMF2, ZNF547, CSDE1, NGRN, L3MBTL2, TXN, AKT3, CSF3,
SESN1, C19orf47, CNTN1, RAB3C, CZIB, JMJD7, GRK5, TMEM266, LMBRD1, RWDD1, ST3GAL3, CCDC14, AUH, UBQLN4, ATIC, NACC2, ROBO1, CFAP45, PGLS, CECR2, RBM10, FBF1, PLD5, MYO6, NFKBIL1,
NEXN, ZNF286B, ZNF543, STPG2, CALB1, GMEB2, SFXN4, LIPT2, TMEM126B, SREK1, TACO1, ADAMTS2, DUSP2, KIF14, REEP2, RTN4IP1, GAS6, RIPK1, MAN2B2, PTPN11, ITGB1BP1, AKT2, ISCU, AHCTF1, PSMD4,
COPRS, SPTBN5, SRRM5, CHD6, PCNX3, CEP55, ISL1, EP300, KPNA4, MIA3, TCAF1, HNRNPH2, SORBS1, LTBP2, PLEKHO1, KPNA2, CAMK2N1, PTRH1, TNNC2, PWWP3A, SMPDL3B, HIF1AN, TAGLN, NEK10, CCDC112,
SYNJ2, DIRAS2, CYB561D2, SERGEF, RESF1, MED17, PEA15, SH2B1, PLEKHO2, STPG1, DOLPP1, PRRC2C, C9orf78, ZNF425, JAGN1, LYPD1, DOCK5, TSPAN8, SYNGR4, DENND1A, SYT6, PTEN, RAD21L1, RGS9, IQCN,
CEP95, FLT3, ZNF681, FAM114A2, LRRC24, MARCHF1, PPP4R1, MYORG, THBD, P2RY1, FAM114A1, ATP5F1D, ELFN2, ZBTB35, TET2, PAXX, PRCC, MIF, ZNF841, NSA2, FAM111B, ADK, RBKS, NEDD4, GTF3C4,
DYSF, COL4A1, CBR1, CDC16, LFNG, GEMIN5, IL24, WASF2, EPG5, IFRD2, XRCC3, POPDC3, GARIN2, SNRNP25, TFAP2C, C15orf62, ZNF45, ANKRD13A, TYW3, MITF, TMEM115, INPP4A, ZNF358, RAB6A, DMWD,
ITGA1, SIAH1, POLR3H, CCND1, MEIS3, STK3, UBE2V1, TOX4, NUDT6, TIGD6, AP3B2, EIF2AK2, ZNFX1, RAB3IP, SLC35A3, DGKG, SLC10A7, CACNA2D1, SLC25A19, ZC4H2, SMKR1, MED8, EPB41, RIMS2, AMFR,
EDEM1, ADAT1, MEIS2, MLST8, MED19, THUMPD3, PTPRO, IFT57, PSPH, TMA7, NAPEPLD, YEATS4, LMO1, CDK5RAP3, RCBTB1, SLC2A4, RPIA, PDE7B, TSPAN15, SIX5, CHMP2A, OGFOD2, PAGR1, ANAPC11, TRIM3,
PPP6R3, HNRNPAB, FLRT2, JADE3, MTERF3, TMEM169, TGOLN2, MOV10L1, NUF2, NIF3L1, GJD2, ERAL1, CRYBG1, SSB, HEXIM2, SMTN, WNK3, GNAT2, DNAH11, JOSD1, OPRD1, TSGA10, GNA11, MAVS, ZNF714,
AMBP, SYNE2, UBA2, PRMT9, ANAPC13, BIRC5, CHST12, ZNF322, RNASEK-C17orf49, DDC, BLTP3B, ZNF233, TAF9B, SNRPB2, RPS17, C1GALT1C1L, TXNRD1, EFCAB13, CMTR1, ADAM11, INVS, TYW5, TOPBP1, GGT1, NEIL3,
PLK1, ZNF692, TMEM170B, BCL7B, ACSS2, VIRMA, PSCA, TSEN54, SPATS2L, TMEM250, PABIR3, GLIS2, SLC2A8, EIF3F, ZNHIT1, PIGS, AMIGO1, ZDHHC1, SCG3, CYRIB, TMED2, B3GALT6, PPP2R3C, SFR1, DHRS13,
COMMD8, DNPEP, DOK6, HSDL1, TMEM65, KCNK5, BCAR1, RALGAPB, PIK3IP1, RNF138, ASIC3, SRXN1, NHEJ1, TMEM123, CNPPD1, PRUNE1, TNNI3K, FBXO16, ALK, NR2C2AP, OSTC, DHX40, CIT, ARHGAP29, GPR158,
GABRA2, ERICH6, HACD3, ZRANB2, NOCT, PHKG1, UBFD1, MACROD2

Transcription factor: MXI1 (MAX interactor 1, dimerization protein)
